Organism: Drosophila melanogaster
Source: Alliance of Genome Resources disease annotations
Evidence codes: IEA electronic annotation

Associated genes (5):
- caz (cabeza): implicated via orthology, IEA based on FUS (Hsa)
- Dop2R (Dopamine 2-like receptor): implicated via orthology, IEA based on DRD3 (Hsa), Drd3 (Rno)
- Ih (I[[h]] channel): implicated via orthology, IEA based on Hcn1 (Rno)
- SK (small conductance calcium-activated potassium channel): implicated via orthology, IEA based on Kcnn2 (Rno)
- tau (tau): implicated via orthology, IEA based on MAPT (Hsa)

Further genes annotated to more specific terms (2):
Ten-m, Ten-a

Disease: essential tremor
A movement disorder that causes involuntary tremors, especially in the hands. It occurs alone without other neurological signs and symptoms.
Identifier: DOID:4990
Synonyms: benign essential tremor; benign essential tremors; essential tremors; familial tremor; familial tremors; hereditary essential tremor
Parent terms: is a Tremor
Child terms with annotated genes: essential tremor 1 (1); essential tremor 4 (1); essential tremor 5 (2)
